Organism: Homo sapiens
Source: miEAA, NPInter mature

microRNAs (15):
hsa-miR-365b-3p hsa-miR-494-3p hsa-miR-224-5p hsa-miR-491-3p hsa-miR-188-3p hsa-miR-187-3p hsa-miR-211-3p hsa-miR-6866-3p hsa-miR-151b hsa-miR-365a-3p hsa-miR-151a-3p hsa-miR-204-3p hsa-miR-431-5p hsa-miR-1306-3p hsa-miR-1224-3p

microRNA set: MIR503HG
